# autosomal recessive spinocerebellar ataxia 8

Organism: Xenopus tropicalis
Source: Alliance of Genome Resources disease annotations
Evidence codes: IEA electronic annotation

An autosomal recessive cerebellar ataxia characterized by slowly progressive neurodegeneration resulting in gait ataxia and other cerebellar signs, spasticity, secondary musculoskeletal abnormalities, and ocular movement anomalies that has material basis in homozygous or compound heterozygous mutation in SYNE1 on chromosome 6q25.2.

Associated genes (1):
- syne1 (spectrin repeat containing, nuclear envelope 1): implicated via orthology, IEA based on SYNE1 (Hsa)

Identifier: DOID:0111618
Synonyms: Arca1; autosomal recessive ataxia, Beauce type; Autosomal Recessive Cerebellar Ataxia Type 1; recessive ataxia of Beauce; SCAR8; SYNE1-related autosomal recessive cerebellar ataxia
Parent terms: is a autosomal recessive cerebellar ataxia
